Organism: Homo sapiens
Source: Harmonizome dataset Klijn et al., Nat. Biotechnol., 2015 Cell Line Gene Expression Profiles
Set type: cell line
Association: gene-cell line associations by differential expression of gene across cell lines
Measurement: gene expression by RNA-seq

High expression (1025):
C19orf12, URI1, ACBD5, CPQ, CD302, CCNE1, APTR, UQCRFS1, VIRMA, ANKRD36BP1, POP4, SFT2D2, NDUFAF5, CAPS, RPN2, PTPN1, LMAN2L, NUB1, COL9A3, TP53RK, ST13, UBE2C, LY75-CD302, LINC00310, TIMM21,
DSN1, NCOA2, FMO4, ATRAID, PDIA4, TBX19, DNAH11, RBBP9, CDK2AP1, TMEM182, STAC2, MINDY3, ITPA, RIDA, TEAD2, GTF3C2-AS1, STAG1, GAR1, SESTD1, GTF3C2, LMF1, XRN2, PIGT, MAP1LC3A, COX5B,
TOP1P1, KAT14, RRBP1, LY6E, TTYH1, ADGRG2, IDH3B, UTP25, STK4-DT, CP, C1QL4, RAB2A, FITM2, PET117, TOMM70, APP, SOD1, GALNT11, STK3, MYO1H, CNDP2, MECR, CTSF, ALG12, SNX17,
BTBD3, OSER1, SNX5, SYS1, AP5S1, AGBL5, PRPSAP1, TMX4, DHX35, KLHL35, C6orf89, ELMO2, MGAT3, SCPEP1, UNC50, GGT7, ITM2B, TANK, ACTR6, EBF4, NFYA, HIPK3, SACK1D, OST4, MTMR12,
RSBN1L, ERBB2, UBE2V1, FOXRED2, ARHGEF9, NRSN2, PLOD1, TBL2, APMAP, PLEKHF1, PEDS1-UBE2V1, MPZL1, CHPT1, ERGIC3, DBI, RALGAPB, DSTN, RAD54B, UROS, UBOX5, SH3PXD2A, NDRG3, PCMTD1, XPR1, CHAF1B,
MTCH1, TIGD2, GINS1, DCAF13, CYB5R3, VPS16, POLH, HEMK2, PAM, BAG4, SUMO3, TSN, EDEM2, ZNF212, C3, RSU1, EFR3B, CSE1L, STON1, TASOR2, LINC00987, ADISSP, BPNT1, MSMO1, CALR,
YTHDF3, NANP, MAP3K20, TMEM230, PAPSS1, ZNF343, TM9SF4, GPR156, MKKS, KRABD3, C5orf15, MGME1, NR3C2, CSNK2A1, GTF2I, C1GALT1, MROH8, ACSF2, DNAL4, QRICH2, LOC100506286, MAN1B1, STK35, POLR3F, RAB43,
HSPA8, ESF1, KLC4, RCAN1, SNORA2C, CLMN, PIK3CB, MAP3K20-AS1, MIR1291, ARL9, NAAA, STON1-GTF2A1L, NDRG1, EPHB3, APOBEC3B, ACTR1B, ITM2C, TBC1D22B, GLB1L, NCOA4, NAA20, PUF60, SEPTIN4, EIF5B, CCDC121,
MIA-RAB4B, DEPP1, RPRD1B, TSPO, PTPRU, TTC38, C2orf72, TTI1, USP27X-DT, DTD1, PKIG, TMEM168, SLC11A2, ZMYND8, PIGU, ACTR5, POLDIP3, MAP2K5, STT3A, PLOD3, GINS4, IDI1, BBLN, ABI1, SERINC3,
TAF5L, KANSL3, MIEN1, SLC35B2, BDH2, CNNM4, ZC2HC1A, WASH2P, C1orf74, REV1, PDIA3, APLP2, ATP6AP2, UBXN2A, PLCE1, HGD, SLC2A4RG, KIF16B, NSFL1C, CSGALNACT1, SYCP3, LMAN1, CCS, SQLE, SAYSD1,
HDGF, SEPTIN5, MIR4728, GZF1, LIN9, CPE, MLF1, TM2D2, TMED1, DGKE, PTPRA, DPY19L4, BPNT2, PRSS12, KDM4D, EPAS1, DNAJC22, CHRAC1, TFB2M, ACO2, ZDHHC16, TPX2, APOBEC3A, IFRD1, LPIN3,
KLF11, DRC8, MITD1, EMID1, TRPS1, CDC25C, ALDH7A1, AQP11, TLE2, NDUFA6-DT, SNX21, TBC1D20, CUL1, ABCB8, CDC42EP1, AK2, LOC100506499, PRCP, OTUD6B-AS1, POP1, UBOX5-AS1, DECR1, PRR34-AS1, MTERF3, LRRC75B,
SEPHS1, CDK18, XKR9, WWP1, GGH, NCK1, SEPT5-GP1BB, SUN2, UPRT, TBC1D1, SNRPB, SCYL1, ACOT8, TMCO4, CSNK2A3, GPAT2, GLO1, CMYA5, IGFBP7, PRMT2, C1R, ARMC1, SPHK1, MOSPD3, TRMT6,
WASL, PRR34, PPP2R5D, CUL7, ZSWIM3, AAMDC, MTFR1, PPIL1, DCPS, BRD1, ZNF407-AS1, NEB, GET1, GXYLT2, KRTCAP3, ZNF695, COA5, SDC4, TAF4B, BOC, CST3, SNRPB2, LSM1, ARHGEF26, GRB7,
LOC389247, HACD1, NDUFAF6, MIR4647, HSP90B1, SLC25A17, SLC13A3, SCARB1, RMDN1, SMARCA2, TOMM6, EFNA1, DLGAP4, TMED9, ROMO1, LAPTM4B, PDIA6, LOC100130093, ABHD12, RAD21, ZHX1, FBXO9, PHF20L1, RPS6KA3, CCDC167,
LOC100093631, COX6C, DNAJB6, GNAS, TMEM214, CTSA, CA13, IDI2-AS1, CGREF1, JMJD4, OGFRL1, MTRR, TCF20, TBC1D12, C1S, HR, MRPL11, RCE1, ZNF608, NINL, MPV17, ZSWIM1, TRNT1, C20orf144, OSER1-DT,
MCM8, WNK4, DENND10P1, SRI, NBN, POLR3H, DHFR2, TMEM68, CIB2, TPGS2, MIS18A, SYT12, CHN2, NTPCR, HYOU1, MAGT1, SEM1, C17orf107, GLB1, NIT2, CLNS1A, PUS10, NDUFA6, TOP1, MASTL,
GUSBP15, SESN3, NPR3, ATP6V1C2, CENPM, CRNKL1, EMC2, SHFL, NUP133, RHOBTB3, PECR, UBE2W, CHMP3, FAHD2CP, C2orf76, NPTN, PDIA3P1, LYPLA1, HLTF, SNORD125, INTS8, USF3, PDCL3, PRDX4, ARFGEF2,
ARPC1A, LINC01588, AS3MT, CDS2, PEX2, ZNF777, SEPTIN3, HPS3, SLX4IP, CDC73, ZNF337, RNF103-CHMP3, KCNJ5-AS1, EGF, MIR3653, PNPLA3, TMEM177, ENY2, CCDC138, PC, ATP6V1C1, FRMD3, CEBPB, IFITM3, CCNG2,
TMEM64, KDM3A, MIF, ENKUR, ARFGEF1, CATSPER2P1, CYC1, TRPV4, LZTS3, TCAP, NCOA5, PTBP2, CLPB, MIF-AS1, FBLN1, SOS1, SELENOM, SEMA4C, ABCB10, CBR4, PRXL2A, BTG3, ZNF398, CNBD2, MYO9A,
EBP, LRP12, ZNF133, SLC26A2, PCED1A, TOMM22, GPAA1, YBX2, PDLIM5, NDUFB2, BORCS7-ASMT, MCAM, SNAP47, MSN, ZBTB10, WNT10B, PHF20, TMPRSS5, C8orf33, CCT8, MRPL13, ARF1, PYCR3, TMED2, BUD23,
ARF5, YWHAB, RPL7L1, NDUFA5, RYK, DBIL5P, DLX1, TXN2, NFATC1, ENTPD6, GLTPD2, MDH2, ZNF251, TXNRD3, ATG5, NUDCD1, CARHSP1, AMD1, ZBED4, PTK2, TASP1, ASH2L, PHACTR4, SLC35H1, TMEM121,
NAPEPLD, HSP90B3P, RPS19BP1, MAP3K11, CYP51A1, SDHD, TTPAL, ACTR3B, CDC5L, MOB1B, ZNHIT1, XPO5, PRADC1, SPATA2, SDHC, TMEM220, GUCD1, SREBF2, DYNLRB1, LINC01547, ANGPTL6, STAU1, PITPNB, FIS1, SERHL2,
RAD21-AS1, ZNF425, GAS2L1, YWHAQ, MDH1, KIRREL2, FAM110A, MRPL2, YME1L1, RIN2, DARS2, TPM2, PPM1J, TBC1D23, PHF5A, SCARB2, PDHA1, UQCRB, CCNQ, FKBP8, SLC8A2, PREB, DDX27, NDUFB4, ZNF670-ZNF695,
ZFAT, SNRPD3, ITPR2, AARS2, SMIM45, UBE2D1, TNFSF13B, EIF2B4, SLC12A5, ATP6V1H, PACSIN3, TRIQK, ELOC, MEPCE, FOXC1, PRKCD, CDHR5, LHPP, ARID5B, TMEM120A, ZBTB41, UBL4A, PANX2, DDX6, ACSS1,
SLC29A1, POLR2B, KLF9, THNSL1, CTNNBL1, ERICH6, DIXDC1, POR, PREP, ZFYVE27, ACBD3, CCDC15, DENND10, PRUNE1, PUS7, AP1B1, DNPH1, KLHDC10, SMYD2, FASTKD5, CRSP8P, ZNF783, DENND6A, NFIB, BRIX1,
PYGL, TMT1B, CENPL, TP53TG5, MRPS18A, LOX, ITGB8, MPPE1, EXOC8, TEX14, NDUFA11, RAB13, MCCC1, ANK3, NOP56, MRPL15, ESYT2, APBA1, C18ORF21, TLN2, CAMK2D, COPB2, INTS7, CHD6, PSMD1,
ATRN, MFAP3L, SMC1B, ISOC1, GLS, ADPGK, NUTM2A-AS1, PYROXD2, TMEM9, ALKBH4, EFNA4, GLYCTK, PPID, SYCP2, PLEKHF2, PPM1F, FNDC5, ZNF513, RASA2, SP3, SLC25A32, COG7, POFUT1, DDRGK1, CMTR1,
RNF215, HSPA5, LOC100294033, MRGBP, ZNF407, SMIM11, NDUFB6, CILP2, NFS1, ABHD1, ARHGEF19, FBXL2, ADAM9, ERBB3, UCN, SLC37A3, SLC25A1, CEP295, BSX, ZFTA, ADAMTS4, COL9A2, RPN1, TSNAX, CDKAL1,
C4orf36, ARHGEF11, TCP11L1, PHYH, SRC, TM4SF1, MSL3, SHISA4, RHBDD3, TJAP1, HSP90AB3P, IRX5, MORC2, HLA-F, ZNG1B, ACADSB, ARSA, TRABD, HSP90AB1, NUP205, GABBR1, LSS, RAB3GAP2, RBBP5, RHEB,
IFT38, IFT46, NIPAL2, GSTCD, JRKL, OXR1, RPL30, ABCF2, HSD17B10, LSMEM1, SCD, CPM, C1orf198, FBXO32, RNF24, PRPF18, SUCLG2, TMED3, FDPS, GRHL1, AGTRAP, TMEM45A, CALML4, HPS5, RAD1,
TSC22D4, SLC49A4, IBA57, CTSO, SPON1, USP46-DT, MAP3K15, DGAT2, POLR2F, PSMD10, PTDSS1, GRK3, NRBP2, PSMF1, UBASH3B, SELENOI, USP46, DECR2, ERFE, ADIPOR1, NYAP1, SIPA1L2, MYL9, PELI3, ALDH3B2,
CRLF1, RUSC1-AS1, DLX2, NXT1, HYLS1, SLC6A9, E2F1, NCLN, UXS1, SHC4, CENPI, CRPPA, MIER3, FRS3, ADAM17, RABL3, AKT3, ZNF862, CCDC134, PDIA5, WFDC21P, NXT2, TAB3, TMEM70, CKS1B,
SLC5A6, POLR2K, LOC100653061, IL12RB2, SUGCT, OSGIN2, ZFTRAF1, STAM, MRPL24, TRMT10C, ZNRD2, LINC00294, SCUBE3, LSM4, HPCA, ATP2B4, LBX2, BOLA3-DT, GTF2E1, RARRES1, NDUFAB1, PTGR3, CDK5, PWP2, RALY,
PTK7, SNRNP48, USP27X, STAG3L4, DGCR2, DCAF6, SEC23B, RALB, BAIAP2L2, PDE5A, MYLIP, PCIF1, AIF1L, DESI2, LIMK2, ZFAT-AS1, ACAA1, SMO, GCNT1, NHP2, ALPK1, CBX7, POLA2, ATP5F1C, BRF2,
GATB, TBC1D25, MRPS15, ETNK2, MANBAL, ZBTB18, CAPZA2, TOM1, PPP2R3A, ZCCHC17, SLC1A5, FLJ41757, EMILIN3, PPIB, TCF7L1, ITGA9, SNX22, GUK1, CYB5R2, FAM3A, SRP9, ATG101, LOC286190, COG2, E2F8,
HDHD5, CDIP1, NIFK-AS1, GM2A, HMBS, UGP2, TMEM209, NHSL1, DNAAF9, IMPDH1, COPS5, C4orf33, SLC7A5P2, TMEM54, MIEF1, USP16, AP1AR, IFT172, NEURL2, BRMS1L, DNAJC28, OSBPL1A, CAMSAP3, DDX18, PHKA2,
SYNJ1, KCTD3, TGS1, B4GALT3, LACTB2, CNPY3, RAPGEF4, KMT5B, AMIGO1, TXNDC9, IMPA2, DCUN1D4, MTPN, LUZP6, DHCR7, ERLIN1, SUV39H2, MEIS3, HEATR1, ABCC6, CCDC14, LBX2-AS1, MIR1204, SLC25A23, TFAP2C,
GOLIM4, COX7B, TFR2, CCN2, ANAPC16, ASL, SEMA6C, CLCN4, FRMD8, NRXN2, NFIL3, SLU7, EGLN3, EYA3, CATSPERD, SCARF2, PPFIA3, RAB18, POFUT2, TUBA8, NSDHL, BROX, BMS1P20, RAP2C, TSPAN6,
ABCD3, SSPOP, PYGB, MDFIC, ZNF462, CHMP5, FAM53C, NUP35, PKM, SGCE, S100A1, ZMYND11, SETMAR, CHMP1A, ARHGAP21, GK5, FAM13A, SIRPA, NTAQ1, TRAF3IP3, TNNT1, NIFK, ECH1, RBM28, FRG1,
SLC35A2, MYLK, CMBL, SH3BP1, PEBP1, GFM1, OSMR, SPATA25, DLX4, CDKL5, RB1CC1, CCDC28A, KANSL1L, COX17, ZFYVE16, LIPT1, AHCTF1, DNASE1L1, TCAF1, ELOVL6, AP1S1, RNF130, XRCC6, TBX1, USP2-AS1

Low expression (566):
SLC15A4, CCNDBP1, AGAP2-AS1, CDC34, FYCO1, CIRBP, OSBPL7, AGAP2, ZNF266, RTKN2, EPM2AIP1, ZMIZ2, ATAT1, MKNK2, RTCA, RANGRF, UBXN2B, METTL17, PITHD1, ZNF559, EMC10, SCARNA16, ZNF112, SNX19, LINC00115,
WASF2, ZNF559-ZNF177, NRAS, WDR18, EID1, CFD, TMCO1, ABCD4, ZNF223, KLF16, INTS11, ZFHX2, CIRBP-AS1, FHOD1, BLOC1S2, ZNF580, HINT3, GARIN5A, MLH1, ASAH2B, COG8, HCG27, EMC9, CDK11A, SLC60A2,
NEK9, RPL28, ZNF106, UBA2, FNDC3A, SLC22A23, H3C2, ZNF175, CCNO, TRAK1, CSKMT, ZNF655, PKN1, RPS15, CDK11B, RND1, ENO2, ANKRD10, EIF4G3, SULT1A2, LOC344967, DDX19A, USP48, DICER1, MRPS21,
PKN3, HSD17B4, RNF126, AKR1A1, TMEM62, SLC25A35, WDR54, CPT1C, GLUD1, XPA, IGBP1, TCF3, AKR7A2, GPX1, COQ10A, PDCD2, CHAC2, CD320, TAF7, SCARNA13, PATL2, PDF, UBE2J2, CD4, EXOC6,
HERC2, TMEM259, SLC20A1, SLC35E2A, IDNK, ALKBH3, ZNF224, SEC14L1P1, FAM120AOS, CHMP4A, ENKD1, ALCAM, MTHFD2L, ZNF446, NSMCE3, PICK1, GNB1, LOC100379224, ACBD4, FRMD5, LOC399815, EEF2, ABHD8, ST3GAL5, HSD17B8,
SNHG10, ACOT9, C15orf62, SLC1A4, MOAP1, MEGF11, SAMD12, LOC100506730, NBEAL2, HEXIM1, ZBTB25, EPS15L1, ZNF620, BCAT2, ARID3B, JADE1, CHURC1-FNTB, APOBR, BTBD7, SNORD36B, TSC22D1-AS1, REXO1, GALR2, TFAM, SLC7A6,
ATP6V0A2, VEZT, ECPAS, ZSCAN9, FUZ, PIP4P1, MRPL34, RPGRIP1, MAP3K13, NAA30, EDC4, SNORA66, RUBCN, ARL2BP, DEAF1, PCID2, CLIP3, MSANTD4, BMAL2, NUDC, USP15, AKR7L, LONRF3, TIMCC, AIFM2,
VPS18, KNDC1, PROSER3, PLCXD2, SNHG20, INO80, RILP, EP400, VPS35L, STRADA, RFFL, LRRC47, LRRFIP1, NECTIN3, CIAPIN1, ZNF512, PTOV1-AS1, ADAT3, ZBED5, VPS13C, ABHD17A, TRIM37, HMGA1P8, FHIP1B, MED13,
MAN2A2, DNAJC17, SLC9A7, DDHD1, GOLGA6L5P, JTB, VPS13A, MCL1, CSNK1G2, ANKRD10-IT1, CHRNA10, NADK, LRSAM1, MARK3, TOB2P1, SLC35E2B, THUMPD3-AS1, LY6G5C, SMPD3, RPS6KL1, AURKAIP1, ZBTB48, USP3, TMEM225B, E2F4,
ATP5F1D, UGCG, PANK4, SNORA29, ADAMTS6, PRKAB1, SNORD1C, MAPK1IP1L, TRA2A, LHB, SULT1A1, DRD4, VPS13A-AS1, ADAM8, SNORA57, METTL23, RING1, TMEM129, POLM, EIF2B2, STX17-AS1, XRCC1, CASP9, RSPRY1, C2orf81,
DALRD3, SLC7A1, MIER2, MAU2, NFATC2, UBE2S, EXOC3, UBR1, SPAG8, MUTYH, LOC100506459, SIRT7, PARP8, KLB, MB21D2, COQ4, HERC2P9, MBD3, ACTMAP, PSMC5, ESR2, LOC644961, MT-TK, BAK1, USP3-AS1,
FUT8, REC8, ERMARD, IRAK1BP1, ZNF225, BHLHE41, SPTLC2, PIN4P1, DOCK3, MED16, CDAN1, MARS1, DDX19B, DVL1, RPL11, SPRED3, SLC7A6OS, UBAP1L, TTC23, HSD17B11, FAM174C, AFAP1L2, PSMC4, KLHL28, OGDH,
TCN2, B3GALT6, OFD1, ZNF319, NACA, IVD, ASPSCR1, MSANTD3, RPL18, MGAT2, PHAF1, KLHL36, TRAPPC6B, ICMT, C17orf75, THAP3, TRABD2A, NSMCE1, PEAR1, LYPLA2, EXOSC6, SYNGR2, MAST4, EFL1, BET1L,
SLC23A3, STAMBPL1, PISD, GRIN3B, ZFYVE19, GLDC, CAPN7, LIG4, PARD6A, SNORD1A, NFATC3, SNORD75, PARP4, TUBA4A, ZSCAN29, SAPCD1, LOC100293044, P4HTM, PTEN, APOM, PRMT6, RPS6KB1, ARHGAP27P1, BCL7A, LOC100289511,
DAZAP1, UBE2J1, TMEM87B, WRAP73, ANKRD19P, C12orf76, FRYL, MIF4GD, EIF4A2, PLEKHH1, H2BC13, SYF2, GAB2, SNORD24, ADO, METTL21A, HDIP1, TSSK4, ZFYVE26, STRIP1, GEMIN2P2, RNF10, WNK1, YIF1B, HECTD4,
ZSWIM5, MIRLET7D, VPS39, USP36, SH3GLB2, MICAL2, PHKB, C16orf86, ZNF619, RUVBL2, ACP4, EHD4, ACTR10, LINC01128, LOC100294362, KATNBL1, PTBP1, RAD52, CCNK, ZNF770, POLRMT, LOC100506469, CCND1, SLC2A1-DT, MTRF1L,
PPP1R3E, BABAM1, MDN1, IFI27L2, SUPT5H, YEATS4, ZNF300, ULK3, RBM6, MT-TR, RANBP10, GCN1, GPN2, DYNLT2, TRMT10B, RUNDC1, UBXN11, MED24, HAUS2, SNORD45A, L2HGDH, SNORA52, SP2, ZNF865, PRPF31,
UBE2D2, GDE1, LINC00999, HAP1, GTPBP3, CCNL2, ZNF524, DDA1, FLJ45513, SETD1B, SGMS1, NPEPPS, DGKD, PNPLA2, VAC14-AS1, TCF12, SCCPDH, PHF19, ZNF219, ATAD3B, MTO1, SNORD45C, LOC100506083, EIF2AK4, ROR1,
CPTP, RPUSD2, DOP1B, SRP68, NME9, OIP5-AS1, EMC3-AS1, UBR4, MX2, LOC148413, LOC171391, SMAP1, ERVK3-1, SCG2, LIAS, SDR39U1, RNF31, CARS1, SNORA62, TPK1, POLL, ZNF747, LOC642441, CYB5R5, NIPA1,
MED29, AP3M1, NSMCE4A, TERF2IP, PCDHB13, LILRB3, STX17, SNORA75, IRF3, RNF34, TBPL1, DNAH7, GRIN1, VPS33A, FBXL5, GPI, VAMP1, DLST, ZSWIM9, POLG2, MIR1909, KLHL18, VPS33B, ANKRD65, WNT5B,
SLC48A1, TOGARAM1, GFER, FCMR, MRRF, ACSF3, SLC25A30, PSEN1, PPP6R1, CCDC57, YJU2, VAMP7, PRDM4, ERCC1, KIF28P, COQ9, MCUB, DNAH17, RND2, VAC14, SUPT20H, SLC66A1, LRGUK, C9orf163, SNHG5,
EID2, KLHL42, EID3, ZNF780A, ANO8, R3HDM4, RAD51L3-RFFL, B3GNT9, RASSF5, SPOCK1, FGFBP3, ARHGDIA, GCA, NOL9, RTCA-AS1, ARMC7, HOOK1, GAB3, NPFF, LINC01089, PAF1, DPH5, MIR4745, TPGS1, DOCK10,
HMGA1, FRAS1, EYS, CENPBD2P, RTF1, RPS16, C6orf136, IP6K1, TAPT1-AS1, MRPL10, ZDHHC3, TMEM69, BLTP3A, TINF2, SNHG21, MEST

Gene set: HCC1569
disease: primary metaplastic carcinoma (Cell Line Ontology, CLO_0003640)
